GO term: positive regulation of cytochrome-c oxidase activity
Species: Mus musculus
Database: Gene Ontology annotations
Description: Any process that activates or increases the frequency, rate or extent of cytochrome-c oxidase activity.
Identifier: GO:1904960
Synonyms: positive regulation of cytochrome c oxidase activity; positive regulation of NADH cytochrome c oxidase; up regulation of cytochrome c oxidase activity; up regulation of cytochrome-c oxidase activity; up regulation of NADH cytochrome c oxidase; up-regulation of cytochrome c oxidase activity
Parent terms: is a positive regulation of ion transmembrane transporter activity; is a positive regulation of oxidoreductase activity; is a regulation of cytochrome-c oxidase activity
Aspect: biological process
Evidence codes: IDA direct assay; IMP mutant phenotype; ISO sequence orthology

Genes annotated directly (4):
- Myo5a (myosin VA): involved in, ISO
- Atp7a (ATPase, copper transporting, alpha polypeptide): acts upstream of or within, IMP (positively regulates cytochrome-c oxidase activity) PMID:10098864; IMP (positively regulates cytochrome-c oxidase activity) PMID:11311799; IMP (positively regulates cytochrome-c oxidase activity) PMID:17511
- Coa8 (cytochrome c oxidase assembly factor 8): involved in, IDA PMID:30552096
- Alox5 (arachidonate 5-lipoxygenase): involved in, ISO
